Organism: Homo sapiens
Source: Harmonizome dataset Kinase Library Serine Threonine Kinome Atlas
Set type: kinase
Association: substrate-kinase associations from high-thorughput phosphoproteomics data
Measurement: protein phosphorylation by PSPA

Genes (100):
RASSF1 HEXIM1 ARHGAP35 OSBPL5 ZBTB44 PPP1R10 TTC39B TP53RK PRICKLE3 TOR4A SACK1G ARHGAP11A SCAF1 H2BC3 CDK13 UBE2O LEMD2 KIF23 HEXD MKI67 TRA2A TRA2B PDE3A PDE3B SOX9
SRSF2 LTF CDC42BPA FRMD4B GATA3 PELI1 RPS6 ZMYM4 FAM47A MTF2 CTDSPL2 PBRM1 CCDC120 IRAG1 AKAP9 P2RY2 ATR RBM34 PAK4 GAS7 DEPDC5 DMXL1 FLJ22184 CFTR TKFC
FHOD3 PRKD1 PRKD2 PRKD3 RARA SUPT16H TP53BP1 GRK7 GPR15 HSD17B11 RARG ANKRD33B ATRX KCNN2 CYTH2 CEP128 RIF1 PYGO2 CDCA2 ZNF337 DSP CHERP IL1A AEBP2 PREX1
NOP2 CDC25A RALA SETD1A EI24 SLX9 RASGRF2 POLR1E TWIST1 MAP3K2 SETD2 CDC25B UBR5 KCNH2 MPIG6B ATOSB SRRM2 KCNK9 LLGL2 RNF19A KANK1 SF1 RHBDF2 KCNJ16 ATP1A1

Gene set: PKG2
protein kinase, cGMP-dependent, type II. This gene encodes a protein that belongs to the serine/threonine protein kinase family of proteins. The encoded protein plays a role in the regulation of fluid balance in the intestine. A similar protein in mouse is thought to regulate differentiation and proliferation of cells in the colon. Alternate splicing results in multiple transcript variants. [provided by RefSeq, Sep 2013] (NCBI Entrez Gene Database, 5593)
